protein localization to Cajal body
Sus scrofa, Gene Ontology annotations

A process in which a protein is transported to, or maintained in, a location within a Cajal body.

Identifier: GO:1904867
Synonyms: protein localisation in Cajal body; protein localisation to Cajal body; protein localization in Cajal body
Parent terms: is a protein localization to nuclear body
Aspect: biological process
Evidence codes: IEA electronic annotation

Genes annotated directly (1):
- WRAP53 (WD repeat containing antisense to TP53): involved in, IEA
